# PHENOBARBITAL

Organism: Homo sapiens
Source: DGIdb

Targets (37):
- CHRNA7 (cholinergic receptor nicotinic alpha 7 subunit): TEND, TdgClinicalTrial
- CYP2C19 (cytochrome P450 family 2 subfamily C member 19): DTC
- PTH (parathyroid hormone): NCI
- CYP2C9 (cytochrome P450 family 2 subfamily C member 9): DTC
- FOS (Fos proto-oncogene, AP-1 transcription factor subunit): NCI
- NR1I2 (nuclear receptor subfamily 1 group I member 2): agonist; GuideToPharmacology, PharmGKB
- CYP1A2 (cytochrome P450 family 1 subfamily A member 2): DTC, NCI
- TAT (tyrosine aminotransferase): NCI
- CHRNA4 (cholinergic receptor nicotinic alpha 4 subunit): TEND, TdgClinicalTrial
- GABRA2 (gamma-aminobutyric acid type A receptor subunit alpha2): TEND, TdgClinicalTrial
- MTHFR (methylenetetrahydrofolate reductase): PharmGKB
- ABCB1 (ATP binding cassette subfamily B member 1): NCI
- CYP3A4 (cytochrome P450 family 3 subfamily A member 4): DTC
- NR1I3 (nuclear receptor subfamily 1 group I member 3): DTC
- PRL (prolactin): NCI
- GABRA1 (gamma-aminobutyric acid type A receptor subunit alpha1): TEND, TdgClinicalTrial
- GRIK2 (glutamate ionotropic receptor kainate type subunit 2): TEND, TdgClinicalTrial
- UGT1A10 (UDP glucuronosyltransferase family 1 member A10): NCI
- GABRA5 (gamma-aminobutyric acid type A receptor subunit alpha5): TEND, TdgClinicalTrial
- GABRA3 (gamma-aminobutyric acid type A receptor subunit alpha3): TEND, TdgClinicalTrial
- UGT1A4 (UDP glucuronosyltransferase family 1 member A4): NCI
- GSTA1 (glutathione S-transferase alpha 1): NCI
- CYP2D6 (cytochrome P450 family 2 subfamily D member 6 (gene/pseudogene)): DTC
- GRIA3 (glutamate ionotropic receptor AMPA type subunit 3): NCI
- SCN2A (sodium voltage-gated channel alpha subunit 2): PharmGKB
- UGT1A5 (UDP glucuronosyltransferase family 1 member A5): NCI
- GABRA4 (gamma-aminobutyric acid type A receptor subunit alpha4): TEND, TdgClinicalTrial
- CYP2B6 (cytochrome P450 family 2 subfamily B member 6): NCI, PharmGKB
- CYP1A1 (cytochrome P450 family 1 subfamily A member 1): PharmGKB
- GRIA2 (glutamate ionotropic receptor AMPA type subunit 2): TEND, TdgClinicalTrial
- GABRA6 (gamma-aminobutyric acid type A receptor subunit alpha6): TEND, TdgClinicalTrial
- BAX (BCL2 associated X, apoptosis regulator): NCI
- GRIA1 (glutamate ionotropic receptor AMPA type subunit 1): TEND, TdgClinicalTrial
- UGT1A9 (UDP glucuronosyltransferase family 1 member A9): PharmGKB
- UGT2B15 (UDP glucuronosyltransferase family 2 member B15): PharmGKB
- PGD (phosphogluconate dehydrogenase): NCI
- UGT1A6 (UDP glucuronosyltransferase family 1 member A6): PharmGKB
